Organism: Homo sapiens
Source: Harmonizome dataset HMDB Metabolites of Enzymes
Set type: metabolite
Association: protein-metabolite associations by manual literature curation
Measurement: association by literature curation

Genes (46):
B3GALT5 B3GNT5 CD1A CD1B CD1C CD1D CD1E CPTP GBA2 GBGT1 GLTP GLTPD2 GM2A GPAA1 LBP NPC2 PIGA PIGB PIGC PIGF PIGG PIGH PIGK PIGL PIGM
PIGN PIGO PIGP PIGQ PIGS PIGT PIGU PIGV PIGW PIGX PIGY PIGZ PLEKHA8 PLEKHA8P1 PLPP1 PLPP2 PLPP3 SGPL1 SGPP2 SPHK1 SPHK2

Gene set: Sphingosine 1-phosphate
A phosphosphingolipid that consists of sphingosine having a phospho group attached at position 1 (Chemical Entities of Biological Interest Ontology, CHEBI_37550)
Link: http://www.hmdb.ca/metabolites/HMDB00277
